GO term: positive regulation of cristae formation
Species: Rattus norvegicus
Database: Gene Ontology annotations
Description: Any process that activates or increases the frequency, rate or extent of cristae formation.
Identifier: GO:1903852
Synonyms: up regulation of cristae formation; up-regulation of cristae formation; upregulation of cristae formation
Parent terms: is a positive regulation of organelle organization; is a regulation of cristae formation
Regulates: positively regulates cristae formation
Aspect: biological process
Evidence codes: IEA electronic annotation; ISO sequence orthology; ISS sequence or structural similarity

Genes annotated directly (3):
- Adck1 (aarF domain containing kinase 1): involved in, ISO
- Micu1 (mitochondrial calcium uptake 1): involved in, ISS; IEA; ISO
- Pink1 (PTEN induced kinase 1): involved in, IEA; ISO
